Organism: Homo sapiens
Source: ChEA3 tissue library, all tissues
Content: genes co-expressed with the factor in samples of this tissue

Co-expressed genes (300):
ZNF562, ASS1P5, CICP19, GCNT2P1, RP11-747H7.1, MMP20, RP11-1148O4.1, CDC42EP3P1, RP11-420J11.1, RP4-738P11.4, MAN1A2P1, OFD1P17, CKBP1, TUBB8P1, MARK2P8, PPP1R8P1, TMCC3, VWC2, RBM17P2, AWAT1, DUXAP1, AC073135.8, CICP6, RP11-298A10.1, CNGA1,
GABRA6, COX4I1P1, SGCD, RP11-641C17.4, OPN5, CEP78, AC005758.1, RP11-487I5.4, SPHK2, CTD-2012B7.1, ZNF969P, FBXO47, RP11-479F13.1, SLC26A5, RPS4XP21, CTD-3233P19.8, RP1-102G20.4, RPS15AP36, AC007679.4, RP11-478H16.1, RP11-351O1.4, SSX6P, LGI1, RP11-206P5.2, ACER2,
RP11-570L14.1, VAX1, OVOL3, SDHDP6, CTD-2353N24.1, AEN, R3HDM2P2, B3GNT5, TFAMP1, MTCYBP21, ENPP7P14, PIWIL2, AP005901.1, SLC9A7P1, RPS20P4, CCDC144A, TMPRSS7, GDPD3, RP11-345I18.4, MARVELD3, CFAP263, NIM1K, TVP23BP1, MRRF, CYP4F22,
TNN, ZFYVE19, FRRS1L, NANOGNB, RP11-346J10.2, CTD-2649C14.1, CTD-2372A4.1, SLCO5A1, RPS2P45, IL5RA, GAL3ST2, TDRD5, NEBL, RP11-166J22.1, RP11-141P6.1, ADCY10P1, RP11-306K13.1, CDC27P1, RP11-61L23.2, ADAMTS20, SMPD4P1, USP20, NR5A2, VN1R7P, TMEM192,
PKMP4, ZNF280C, RP11-1212A22.7, HTR5A, CDC27, MYH16, C5orf63, AC139085.2, SPATA45, NGDN, MGAT4D, PPIAP32, CCDC60, RPS23P5, SNX31, ZC3H12B, VIT, RP11-456N14.6, GAPDHP15, GAPDHP67, GAPDHP28, GAPDHP75, NPIPB8, GAPDHP40, LRRC57,
GAPDHP52, GRPEL2P2, ZNF780A, CTD-2298J14.1, TMED10P2, GAPDHP59, TMED10P1, GAPDHP36, AC007016.3, TAS2R63P, CYB5R5, ALG11, XPNPEP3, GAPDHP64, KLHL6, PRR5-ARHGAP8, RP11-347H15.2, GAPDHP39, TCF23, SLC35E4, RP11-378G13.2, NSMCE2, GAPDHP21, TMPRSS9, CMKLR2,
TAT, GAPDHP38, NOPCHAP1, FMO1, YAP1, SLC67A2, FBXO24, OTUD6B, GAPDHP71, RP11-927P21.12, HERC4, ADAT2, GAPDHP61, ZNF383, DPAGT1, GAPDHP2, PLSCR5, ELMOD3, GSDMA, ZDHHC4P1, LTO1, POFUT3, RP1-232L22__B.1, CDKL1, ERCC4,
GAPDHP73, TAS2R19, ADGRD2, RP11-366M4.2, MTND5P19, ZNF627, RP11-293I14.2, DAGLB, GAPDHP69, PNO1, MAP1LC3BP1, GFRA3, ZNF821, SLC35E3, CCDC125, FAM241A, RP11-153I24.5, VTI1A, DRC7, GRIK5, TSLIG3C, HEATR4, ZNF445, PDE6A, AC013410.1,
SPRY2, PIGL, LYLDT1, RP11-147I3.1, METTL21A, KCNJ14, METTL8, OXGR1, ST3GAL2, MRM1, ZIK1P1, FAM151B, CDC27P3, DAOA, UBE2D3P2, METTL21EP, TRBV7-6, RP11-235D19.4, CPN1, TMPRSS11BNL, RP11-455G16.1, RNF138P1, ALG10, RP11-115M14.1, FOXL2NB,
AC005094.2, HOXA11, ZNF556, ZNF491, SPATA6L, AP006285.1, AP006285.2, RP11-568K15.1, BMS1P1, RPL18AP2, GMPPB, RP11-101B14.1, AC005251.3, VTI1BP1, TMEM161BP1, OLA1P3, GDPD4, SLC25A16, TMEM213, RPL29P3, GAPDHP1, AC008592.3, GAPDHP44, TCEANC2, MPV17L,
CA5A, RP1-274L7.4, TMEM41A, MORN3, MCF2L2, EFCAB3, HEMK1, RP5-1000K24.2, RP11-241F15.1, ZNF7, ZNF716, GDAP1, VDAC2P2, SLC35G5, MYL10, ACTMAP, RP11-10O17.1, CNTNAP3, ASPA, MTCO3P21, RP11-809N15.3, PSPN, WDR87, ZNF793, ZBTB8B,
CYP20A1, RP11-22C11.1, CMB9-22P13.1, OR7E94P, CIAO3, RP11-231P20.2, FAABTP, ABCC6P2, MTRF1, RP11-307A17.2, DHTKD1, C15orf40, RP11-77H9.1, NPFFR1, ZNF71, ZBTB25, RBM17P3, ZNF774, CFAP97D1, ACBD7, CCDC142, HSP90B1, CEACAMP10, AKIP1, C8orf76

Transcription factor: ZSCAN22 (zinc finger and SCAN domain containing 22)
